Organism: Saccharomyces cerevisiae S288C
Source: Gene Ontology annotations
Aspect: biological process
Evidence codes: IDA direct assay

Genes annotated directly (4):
- NYV1 (Nyv1p): involved in, IDA PMID:14734531
- VAM3 (SNAP receptor VAM3): involved in, IDA PMID:14734531
- VAM7 (Vam7p): involved in, IDA PMID:14734531
- VTI1 (v-SNARE protein VTI1): involved in, IDA PMID:14734531

Complexes and other annotated entities (1):
- Vacuolar SNARE complex VAM3-VTI1-VAM7-NYV1: involved in, IDA PMID:14734531

GO term: vacuolar calcium ion homeostasis
Any process involved in the maintenance of an internal steady state of calcium ions in the vacuole or between a vacuole and its surroundings.
Identifier: GO:0007036
Parent terms: is a intracellular calcium ion homeostasis
